larval peripheral nervous system
Drosophila melanogaster, Alliance of Genome Resources curated wild-type expression

Peripheral nervous system of the embryo or larva.

Identifier: FBbt:00005893
Synonyms: embryonic/larval peripheral nervous system; embryonic/larval PNS; larval PNS
Parent terms: is a peripheral nervous system; part of larval nervous system
Child terms with annotated genes: dorsal median cell (14); larval intersegmental nerve (25); larval intersegmental nerve sensory neuron (48); larval segmental nerve (26); larval segmental nerve sensory neuron (30); embryonic/larval neuromuscular junction (88); larval abdominal nerve (14); larval abdominal nerve sensory neuron (47); larval antennal-pharyngeal nerve sensory neuron (39); larval multidendritic neuron (62); larval PNS glial cell (48)

Genes expressed here (90):
- lbe (ladybird early): (late embryonic stage, immunohistochemistry) PMID:9006070; (late embryonic stage, RNA in situ) PMID:9006070
- schlank (schlank): (embryonic stage 14, RNA in situ) PMID:21907829; (embryonic stage 15, RNA in situ) PMID:21907829; 2 more
- NK7.1 (NK7.1): (wandering third instar larval stage, in situ reporter)
- Sox15 (Sox box protein 15): (larval stage, immunohistochemistry) PMID:19232522
- mir-283 (mir-283 stem loop): (embryonic stage 9, RNA in situ) PMID:16330759; (early extended germ band stage, RNA in situ) PMID:16330759; 3 more
- Dg (Dystroglycan): (embryonic stage 17, immunohistochemistry) PMID:18820475; (embryonic stage 14, immunohistochemistry) PMID:18820475; 4 more
- Spn88Ea (Serpin 88Ea): (embryonic stage 16, immunohistochemistry) PMID:18956323; (embryonic stage 17, immunohistochemistry) PMID:18956323
- vig (vasa intronic gene): (wandering third instar larval stage, in situ reporter)
- kek1 (kekkon 1): (embryonic stage, RNA in situ) PMID:28846707
- Nrg (Neuroglian): (embryonic stage 16, immunohistochemistry) PMID:16554482
- ChAT (Choline acetyltransferase): (third instar larval stage, in situ reporter) PMID:18199760
- stai (stathmin): (embryonic stage 15, RNA in situ) PMID:20145240; (embryonic stage 17, RNA in situ) PMID:20145240; 1 more
- sff (sugar-free frosting): (embryonic stage 13, RNA in situ) PMID:21205799; (embryonic stage 15, RNA in situ) PMID:21205799; 3 more
- mir-304 (mir-304 stem loop): (embryonic stage 10, RNA in situ) PMID:16330759; (embryonic stage 8, RNA in situ) PMID:16330759; 3 more
- atk (artichoke): (embryonic stage 15, immunohistochemistry) PMID:24496014; (embryonic stage 17, immunohistochemistry) PMID:24496014; 4 more
- scrt (scratch): (third instar larval stage, in situ reporter) PMID:17498969
- Set (Set): (embryonic stage 15, RNA in situ) PMID:20800572
- Ank2 (Ankyrin 2): (embryonic stage 17, immunohistochemistry) PMID:18439406; (embryonic stage 16, immunohistochemistry) PMID:18439406
- babos (babos): (first instar larval stage, in situ reporter) PMID:25294943
- Rtnl1 (Reticulon-like1): (third instar larval stage, in situ reporter) PMID:22543973
- uzip (unzipped): (embryonic stage 14, RNA in situ) PMID:19863267
- path (pathetic): (third instar larval stage, immunohistochemistry) PMID:26063572
- pasi2 (pasiflora 2): (embryonic stage 10, RNA in situ) PMID:26329602; (embryonic stage 13, RNA in situ) PMID:26329602; 7 more
- nvy (nervy): (embryonic stage 16, immunohistochemistry) PMID:16040690
- pain (painless): (embryonic stage 17, RNA in situ) PMID:20824071
- ringer (ringmaker): (embryonic stage, immunohistochemistry) PMID:27422099
- sgg (shaggy): (embryonic stage 16, in situ reporter) PMID:32760087
- nrv2 (nervana 2): (embryonic stage 17, in situ reporter) PMID:10452950; (third instar larval stage, in situ reporter) PMID:18199760
- Nrx-IV (Neurexin IV): (embryonic stage 16, immunohistochemistry) PMID:16554482
- CaMKII (Calcium/calmodulin-dependent protein kinase II): (embryonic stage 17, RNA in situ) PMID:8380587; (embryonic stage 16, RNA in situ) PMID:8380587
- kek2 (kekkon 2): (embryonic stage, RNA in situ) PMID:28846707
- Rbfox1 (RNA-binding Fox protein 1): (embryonic stage 11, in situ reporter) PMID:20226779; (embryonic stage 17(iv), immunohistochemistry) PMID:20226779; 30 more
- Mgstl (Microsomal glutathione S-transferase-like): (embryonic stage 16, in situ reporter) PMID:12324946; (embryonic stage 15, in situ reporter) PMID:12324946; 3 more
- Vdup1 (Vitamin D[[3]] up-regulated protein 1): (embryonic stage 16, immunohistochemistry) PMID:18262515
- puc (puckered): (embryonic stage 16, in situ reporter) PMID:12324941
- lute (lute): (embryonic stage 14, RNA in situ) PMID:18855900
- ppk (pickpocket): (first instar larval stage, immunohistochemistry) PMID:9425162
- Nrx-1 (Neurexin 1): (embryonic stage 16, RNA in situ) PMID:17785181; (embryonic stage 17, RNA in situ) PMID:17785181
- lbl (ladybird late): (late embryonic stage, RNA in situ) PMID:9006070; (late embryonic stage, immunohistochemistry) PMID:9006070
- tap (target of Poxn): (third instar larval stage, in situ reporter) PMID:27385016; (embryonic stage 16, in situ reporter) PMID:27385016
- Mmp1 (Matrix metalloproteinase 1): (embryonic stage, immunohistochemistry) PMID:18045838
- hng3 (hinge3): (wandering third instar larval stage, in situ reporter)
- lncRNA:CR43314 (long non-coding RNA::CR43314): (embryonic stage 12, RNA in situ) PMID:30393032
- lbk (lambik): (embryonic stage, RNA in situ) PMID:28846707
- Uba1 (Ubiquitin activating enzyme 1): (wandering third instar larval stage, in situ reporter)
- PIG-T (Phosphatidylinositol glycan anchor biosynthesis class T): (embryonic stage 17, in situ reporter) PMID:12324946; (embryonic stage 14, in situ reporter) PMID:12324946; 3 more
- hid (head involution defective): (wandering third instar larval stage, in situ reporter)
- l(3)neo38 (lethal (3) neo38): (embryonic stage 14, RNA in situ) PMID:33171098
- Nap1 (Nucleosome assembly protein 1): (wandering third instar larval stage, in situ reporter)
- Meltrin (meltrin): (wandering third instar larval stage, in situ reporter)
- RluA-1 (RluA pseudouridine synthase 1): (embryonic stage 17, RNA in situ) PMID:21671225; (embryonic stage 16, RNA in situ) PMID:21671225
- lov (jim lovell): (embryonic stage 15, immunohistochemistry) PMID:23620738; (embryonic stage 13, immunohistochemistry) PMID:23620738; 3 more
- CG31145 (uncharacterized protein): (wandering third instar larval stage, in situ reporter)
- chn (charlatan): (embryonic stage 16, immunohistochemistry) PMID:21762412
- mir-12 (mir-12 stem loop): (embryonic stage 10, RNA in situ) PMID:16330759; (early extended germ band stage, RNA in situ) PMID:16330759; 3 more
- spdo (sanpodo): (embryonic stage, RNA in situ) PMID:12919675
- Bacc (Bacchus): (wandering third instar larval stage, in situ reporter)
- spg (sponge): (embryonic stage 13, RNA in situ) PMID:21283588
- spir (spire): (wandering third instar larval stage, in situ reporter); (embryonic stage 14, RNA in situ) PMID:22129300
- ATP7 (ATP7): (first instar larval stage, in situ reporter) PMID:18321764
- Khc (Kinesin heavy chain): (third instar larval stage, immunohistochemistry) PMID:22649226
- pbl (pebble): (embryonic stage 17, RNA in situ) PMID:10640710; (embryonic stage 16, RNA in situ) PMID:10640710
- Cont (Contactin): (embryonic stage 16, immunohistochemistry) PMID:16554482
- Oct-TyrR (Octopamine-Tyramine receptor): (third instar larval stage, in situ reporter) PMID:25743690
- pasi1 (pasiflora 1): (embryonic stage 10, RNA in situ) PMID:26329602; (embryonic stage 13, RNA in situ) PMID:26329602; 7 more
- Actbeta (Activin-beta): (embryonic stage 15, RNA in situ) PMID:18820452; (embryonic stage 17, RNA in situ) PMID:18820452; 1 more
- Mic26-27 (MICOS subunit 26/27): (wandering third instar larval stage, in situ reporter)
- Men-b (Malic enzyme b): (wandering third instar larval stage, in situ reporter)
- Dyb (Dystrobrevin): (embryonic stage, RNA in situ) PMID:15161095
- peb (pebbled): (embryonic stage 15, immunohistochemistry) PMID:10694415
- Hr3 (Hormone receptor 3): (wandering third instar larval stage, in situ reporter)
- cpo (couch potato): (wandering third instar larval stage, in situ reporter); (embryonic stage 16, immunohistochemistry) PMID:1427076
- H15 (H15): (embryonic stage 14, in situ reporter) PMID:10656766; (embryonic stage 13, in situ reporter) PMID:10656766; 2 more
- Nak (Numb-associated kinase): (wandering third instar larval stage, in situ reporter)
- Mob4 (MOB kinase activator 4): (third instar larval stage, immunohistochemistry) PMID:20392941
- smid (smallminded): (first instar larval stage, in situ reporter) PMID:10235681
- Rho1 (Rho1): (wandering third instar larval stage, in situ reporter)
- CG42327 (uncharacterized protein): (wandering third instar larval stage, in situ reporter)
- wech (wech): (embryonic stage 16, RNA in situ) PMID:18069688
- Ndae1 (Na[+]-driven anion exchanger 1): (embryonic stage 17, RNA in situ) PMID:10827195; (embryonic stage 16, RNA in situ) PMID:10827195
- CadN (Cadherin-N): (wandering third instar larval stage, in situ reporter)
- Galphao (G protein alpha subunit o): (embryonic stage 13, RNA in situ) PMID:10352022; (embryonic stage 15, RNA in situ) PMID:10352022; 3 more
- INPP5E (Inositol polyphosphate 5-phosphatase E): (wandering third instar larval stage, in situ reporter)
- sd (scalloped): (embryonic stage 12, RNA in situ) PMID:23389965; (embryonic stage 13, RNA in situ) PMID:23389965; 2 more
- tau (tau): (embryonic stage 17, immunohistochemistry) PMID:26976084
- CG14253 (uncharacterized protein): (wandering third instar larval stage, in situ reporter)
- rdog (red dog mine): (wandering third instar larval stage, in situ reporter)
- Mmp2 (Matrix metalloproteinase 2): (embryonic stage 10, RNA in situ) PMID:12530966; (embryonic stage 13, RNA in situ) PMID:12530966; 4 more
- mir-279 (mir-279 stem loop): (embryonic stage 13, RNA in situ) PMID:16330759
- CG6191 (uncharacterized protein): (embryonic stage 13, in situ reporter) PMID:12324946; (embryonic stage 16, in situ reporter) PMID:12324946; 3 more

Further genes annotated to more specific terms (261):
ppk13, sn, unc-13, bdwf, Ten-m, unc-5, Hsc70-4, metro, Or83a, Rtca, Syx18, GluRIIB, Burs, elav, Rfx, lap, B-H1, stan, bon, Ten-a, Rab19, Gr28a, amn, Ir68a, gsb-n,
Slob, nub, Syb, Unc-76, eve, Fas1, subdued, Bsg, drd, stau, Dnai2, Ir76b, Rab7, Or47a, Or45b, pdm2, Pura, l(2)gl, Or42a, sdk, gcm, lilli, RhoGAP100F, CG33557, en,
ss, Rab8, beta-Spec, Or35a, Or1a, Rab4, GluRIIA, RabX1, LanB2, Cul5, tj, dar1, Rh6, Dr, Or67b, Amph, mbl, Tmc, Sdc, Rab6, PMCA, wg, GABA-B-R2, mir-1000, ITP,
Con, Gr66a, Ir11a, slo, Or13a, shep, ppk26, Ptp99A, veli, AdoR, Ncc69, Ip6k, repo, Rab3, Rab23, Trim9, egr, Cirl, Mes2, kis, CASK, Ctl2, pk, Piezo, Tsp42Ef,
ab, Akt, Dnah3, Impbeta11, zfh1, trol, Gr2a, wit, Csp, Nlg1, CG5359, SK, stj, IFT46, WASp, nompC, Cbp53E, VGlut, Ir93a, Rab1, fra, Galphaq, Or63a, Gr33a, Ndg,
Tip60, Or45a, nolo, Rbp, Abd-B, Or85c, Sap47, side-VI, Or24a, sty, Dys, cora, bun, Cyfip, Or74a, Root, SrpRalpha, dl, CG31676, Or49a, Rab9, comt, cpx, Mical, TrpA1,
Tomosyn, Rab2, Or59a, brp, Mad, Nlg2, gsb, nan, Rab14, anox, dimm, Ih, spin, sli, wrd, spartin, Syngr, Clc, pdm3, Rab11, Gr28b, fd3F, DIP-gamma, Rab30, kuz,
Fas2, dia, tkv, Rab35, Gli, Ret, Ir7a, trio, JhI-21, Or42b, Or94b, tutl, RabX6, lola, tor, GluRIID, Ir92a, Gr21a, kn, dlg1, Gr63a, tou, Or30a, pum, Rop,
14-3-3zeta, Neto, l(3)H94, robo1, Or82a, futsch, dlp, Or33b, Rab5, Rab18, RabX4, bdl, iav, conv, nSyb, Oseg2, rau, gbb, trx, bi, Ntan1, rho, Alk, Rab39, Strip,
htl, prc, Syx1A, par-1, Or22c, brm, Dnaaf3, brat, Ubx, ptc, arm, lig, Cip4, LanB1, abd-A, ICA69, jeb, Ir21a, arr, GluRIIC, RluA-2, Ir25a, Prosap, esn, moody,
MFS3, shot, GABA-B-R1, Syt1, Ir56a, LanA, ct, Gr89a, Or33a, ppk10, Rab10
